# seminal receptacle

Organism: Drosophila melanogaster
Source: Alliance of Genome Resources curated wild-type expression

Coiled epithelial tube connected to the anterior ventral part of the uterus (Heifetz and Rivlin, 2010; McQueen et al., 2022). The tube is approximately 2 millimeters long, with a funnel-shaped entrance, a narrow proximal region and a wide distal region (Heifetz and Rivlin, 2010). The proximal region is lined by an epithelium with dense microvilli covered by a thick extracellular matrix (Heifetz and Rivlin, 2010). The epithelium of the distal region has its microvilli arranged in a highly ordered brush border covered by a thin extracellular matrix (Heifetz and Rivlin, 2010). External to the epithelium is a basal lamina surrounded by a circular muscle layer (Heifetz and Rivlin, 2010). After mating, sperm are stored in this organ and remain active and motile (Heifetz and Rivlin, 2010).

Genes expressed here (38):
- MtnA (Metallothionein A): (adult stage, microarray) PMID:19453766
- CG1299 (uncharacterized protein): (adult stage, microarray) PMID:19453766
- Tm1 (Tropomyosin 1): (adult stage, microarray) PMID:19453766
- Spn77Bc (Serpin 77Bc): (adult stage, western) PMID:15979005
- Idgf4 (Imaginal disc growth factor 4): (adult stage, microarray) PMID:19453766
- Drs (Drosomycin): (adult stage, microarray) PMID:19453766
- CG10413 (uncharacterized protein): (adult stage, microarray) PMID:19453766
- Acp62F (Accessory gland protein 62F): (adult stage, western) PMID:15979005
- Octbeta2R (Octopamine beta2 receptor): (adult stage, RT-PCR) PMID:25353988; (adult stage, in situ reporter) PMID:25743690
- CG17234 (uncharacterized protein): (adult stage, microarray) PMID:19453766
- Def (Defensin): (adult stage, microarray) PMID:19453766
- Oamb (Octopamine receptor in mushroom bodies): (adult stage, in situ reporter) PMID:14623240
- CG13318 (uncharacterized protein): (adult stage, RT-PCR) PMID:19453766
- CG17239 (uncharacterized protein): (adult stage, RT-PCR) PMID:19453766; (adult stage, microarray) PMID:19453766
- CG4462 (uncharacterized protein): (adult stage, microarray) PMID:19453766
- Octbeta3R (Octopamine beta3 receptor): (adult stage, RT-PCR) PMID:25353988
- CG9897 (uncharacterized protein): (adult stage, microarray) PMID:19453766; (adult stage, RT-PCR) PMID:19453766
- Met (Methoprene-tolerant): (adult stage, in situ reporter) PMID:28522854
- Spn28F (Serpin 28F): (adult stage, western) PMID:15979005
- per (period): (adult stage, in situ reporter) PMID:10842219
- Adh (Alcohol dehydrogenase): (adult stage, microarray) PMID:19453766
- dsx (doublesex): (adult stage, in situ reporter) PMID:24991959
- CG31681 (uncharacterized protein): (adult stage, microarray) PMID:19453766
- Yp1 (Yolk protein 1): (adult stage, microarray) PMID:19453766
- Hr39 (Hormone receptor-like in 39): (adult stage, in situ reporter) PMID:18077584; (adult stage, RNA in situ) PMID:18077584
- Vha26 (Vacuolar H[+]-ATPase 26kD subunit): (adult stage, microarray) PMID:19453766
- Spn38F (Serpin 38F): (adult stage, western) PMID:15979005
- tim (timeless): (adult stage, in situ reporter) PMID:10842219
- Send2 (Spermathecal endopeptidase 2): (adult stage, microarray) PMID:19453766
- abd-A (abdominal A): (pharate adult stage, in situ reporter) PMID:16319117
- yin (yin): (adult stage, northern) PMID:9730971; (adult stage, western) PMID:9730971
- Send1 (Spermathecal endopeptidase 1): (adult stage, RT-PCR) PMID:19453766
- Vha68-2 (Vacuolar H[+] ATPase 68 kDa subunit 2): (adult stage, microarray) PMID:19453766
- lectin-46Ca (lectin-46Ca): (adult stage, western) PMID:15979005
- wupA (wings up A): (adult stage, microarray) PMID:19453766
- ERp60 (Endoplasmic reticulum p60): (adult stage, microarray) PMID:19453766
- Yp2 (Yolk protein 2): (adult stage, microarray) PMID:19453766
- Acp36DE (Accessory gland protein 36DE): (adult stage, western) PMID:12939382; (adult stage, western) PMID:15979005

Identifier: FBbt:00004922
Synonyms: tubular receptacle; ventral receptacle
Parent terms: is a epithelial tube; is a sperm storage organ
